Relations of Homo sapiens CLSTN3 in MSigDB transcription factor motif sets, through Pathway Commons

CLSTN3 has its expression controlled by ATF2; ATF3; ATF4; CREB1; E4F1; HIF1A; JUN; LMO2; MYOD1; NF1; NFE2; NFE2L1; PAX4; PITX2; SP3; SPI1; SREBF1; TCF3; XBP1; ZEB1.